Panoptosis drivers, FerrDb: gene and evidence
Organism: Homo sapiens

TLR9: TLR9 activated PANoptosis through the p38 MAPK signaling pathway [TLR9 promotes (p38 MAPK), (p38 MAPK) promotes PANoptosis; validated; PMID 35261352]
RIPK1: Together, these findings support a positive role for RIPK1 in promoting Yersinia-induced PANoptosis in WT macrophages and confirm its deficiency as a causative factor responsible for sensitizing macrophages to undergo necroptotic cell death (Fig. 2D) [RIPK1 promotes  PANoptosis; validated; PMID 33310881]
IFNB1: TNF-α and IFN-γ Induce PANoptosis [IFNB1 promotes (STAT1/IRF1), (STAT1/IRF1) promotes PANoptosis, IFNB1 promotes (RIPK1/FADD/CASP8), (RIPK1/FADD/CASP8) promotes PANoptosis; validated; PMID 33278357]
CASP8: Caspase-8 Drives PANoptosis Induced by Co-treatment with TNF-α and IFN-γ [CASP8  promotes PANoptosis; validated; PMID 33278357]
NLRP3: Overall, our study identified that coronavirus infection induced NLRP3 inflammasome assembly and activated PANoptosis [NLRP3 promotes Caspase-8, Caspase-8  promotes PANoptosis, NLRP3 promotes RIPK1, RIPK1 promotes  PANoptosis; validated; PMID 32763970]
CASP6: Furthermore, we demonstrate that caspase-6 promotes the activation of programmed cell death pathways including pyroptosis, apoptosis, and necroptosis (PANoptosis) and plays an essential role in host defense against influenza A virus (IAV) infection [CASP6 promotes RIPK3, RIPK3 promotes ZBP1, ZBP1 promotes PANoptosis; validated; PMID 32298652]
